lair1
Homo sapiens, Harmonizome dataset GeneRIF Biological Term Annotations

leukocyte-associated immunoglobulin-like receptor 1. The protein encoded by this gene is an inhibitory receptor found on peripheral mononuclear cells, including natural killer cells, T cells, and B cells. Inhibitory receptors regulate the immune response to prevent lysis of cells recognized as self. The gene is a member of both the immunoglobulin superfamily and the leukocyte-associated inhibitory receptor family. The gene maps to a region of 19q13.4 called the leukocyte receptor cluster, which contains at least 29 genes encoding leukocyte-expressed receptors of the immunoglobulin superfamily. The encoded protein has been identified as an anchor for tyrosine phosphatase SHP-1, and may induce cell death in myeloid leukemias. Alternative splicing results in multiple transcript variants. [provided by RefSeq, Jan 2014] (NCBI Entrez Gene Database, 3903)

Set type: biological term
Association: gene-biological term associations from literature-supported statements describing functions of genes
Measurement: association by literature curation

Genes (7):
LAIR1, NCR2, LAIR2, MAPK8, MAPK14, GP6, SFTPD
